# Shroom3

Organism: Mus musculus
Source: miEAA, miRTarBase mature

microRNAs (5):
mmu-miR-466i-5p, mmu-miR-466d-5p, mmu-miR-690, mmu-miR-466l-5p, mmu-miR-466k
